# cellular response to stem cell factor stimulus

Organism: Rattus norvegicus
Source: Gene Ontology annotations
Aspect: biological process
Evidence codes: IEP expression pattern

Any process that results in a change in state or activity of a cell (in terms of movement, secretion, enzyme production, gene expression, etc.) as a result of a stem cell factor (SCF) stimulus.

Genes annotated directly (1):
- Birc5 (baculoviral IAP repeat-containing 5): involved in, IEP PMID:15130521

Further genes annotated to more specific terms (3):
Fer Kit Mcemp1

Identifier: GO:0036216
Synonyms: cellular response to hematopoietic growth factor KL; cellular response to KIT ligand; cellular response to KITLG; cellular response to SCF
Parent terms: is a response to stem cell factor; is a cellular response to cytokine stimulus
Child terms with annotated genes: Kit signaling pathway (3)
